MP:0001303 abnormal lens morphology
Mus musculus, Enrichr library MGI Mammalian Phenotype 2017

Set type: genes associated with a phenotype

Genes (123):
Lgr4, Cog3, Zscan10, Cdc14b, Map3k7, Bex1, Dctn5, Crygb, Cryge, Slc20a2, Abi2, Sipa1l3, Lama1, Tfap2a, Ap4e1, Msx2, Atp5mc2, Dsg1a, Mcph1, Ivd, Trmt10a, Zbtb24, Sord, Mipol1, Sdc2,
Pitx2, Dnase1l2, Prox1, Lss, Unc45a, Tdrd7, Mitf, Agap1, Crybb2, Acbd3, Cpox, Ell2, Fabp3, Usp42, Wars1, Slc2a5, Dlg1, Foxe3, Crygc, Mip, Col4a3, Nid1, Nfatc3, Nectin1, Aoc1,
Rax, Otx1, Arvcf, Myo15a, Nhs, Cdkal1, Lim2, Ercc2, Aif1, Hipk2, Miga1, Fbp2, Lpo, Uqcrb, Cdkn2a, Agps, Col4a5, Gje1, Cryaa, Cotl1, Bmal1, Rnf10, Fgf10, Gfpt2, Foxc1,
Pex7, Kif20a, Me3, Hsf4, Abcd1, Sgip1, Anxa3, Pla2g10, Pkd1l2, Col4a1, Gmnn, Pgs1, Gja3, Ptpn23, Cant1, Lsm1, Crygd, Cyba, Ldah, Ggt1, Igf2, Sparc, Ubash3a, Mthfsl, Hsd17b1,
Hip1r, Dis3, Col4a2, Ncoa6, Rxfp2, Prkab1, Raf1, Ndufs1, Nsun2, Frmd5, Pde1b, Nectin3, Cenph, Vsx2, Alkbh1, Sgo1, Cryba1, Apoc4, Col2a1, Brd1, Gja8, Maf, Fdx1
